Disease: Roifman syndrome
Species: Homo sapiens
Database: GenCC gene-disease validity submissions
Identifier: MONDO:0014722

Genes (1):
- RNU4ATAC (RNA, U4atac small nuclear): moderate (autosomal recessive, Ambry Genetics); definitive (autosomal recessive, Illumina) PMID:26522830 PMID:27571260; strong (autosomal recessive, Labcorp Genetics (formerly Invitae)) PMID:26522830 PMID:28623346; supportive (autosomal recessive, Orphanet) PMID:26522830
